# zinc ion transport

Organism: Candidozyma auris
Source: Gene Ontology annotations
Aspect: biological process
Evidence codes: IEA electronic annotation

The directed movement of zinc (Zn II) ions into, out of or within a cell, or between cells, by means of some agent such as a transporter or pore.

Genes annotated directly (1):
- B9J08_004012: acts upstream of or within, IEA

Further genes annotated to more specific terms (6):
B9J08_001183, B9J08_003341, B9J08_003657, B9J08_003776, CJI97_003416, CJI97_003732

Identifier: GO:0006829
Synonyms: zinc II ion transport; zinc transport
Parent terms: is a transition metal ion transport
Child terms with annotated genes: zinc ion transmembrane transport (6)
